Gene list: Fasciitis
Species: Homo sapiens
Database: Harmonizome dataset DISEASES Text-mining Gene-Disease Association Evidence Scores 2025
Set type: disease
Association: gene-disease associations from automated text-mining of biomedical literature
Measurement: association by text-mining

Genes (323):
USP6, MYOM2, CRP, CD34, CALD1, CKMT2, CKMT1B, CKB, MYH9, CKM, ALB, TNF, IL6, IL1B, SPEG, ALK, FN1, CAMP, ERVFRD-1, ERV3-1, KCNMA1, CD68, CD99L2, PLG, ERVW-1,
INS, CTNNB1, PIK3C2A, CD4, CD99, CXCL8, SLC5A2, F2, F3, IFNG, TAC1, MB, GPT, TGFB1, IL1A, IL10, MYOG, IL5, RAB3IL1, MPO, CD8A, NAB2, PECAM1, IL17A, LTF,
KIT, STAT6, TPM4, UBAC1, TLR2, C3, LAPTM4A, PADI4, SETBP1, CREB3L2, COL1A1, AZU1, CREB3L1, TRIM33, MUC4, IL2, CSF3, IL4, TLR4, PPP6R3, MYOD1, HOXD13, EWSR1, TBPL1, ELANE,
TRPV1, TNFRSF1A, SOX10, MORC3, MEFV, IFNA1, TPM3, BCL2, ATP12A, GUK1, ATP4A, FIP1L1, MME, NR4A1, SEC31A, PRTN3, PDGFRA, CSF2, CDH11, MYH14, VIM, KNG1, SMARCB1, B4GALNT2, MDM2,
IFIH1, CXCL1, CAMTA1, NTRK3, TLE1, PDGFRB, GCAT, ARX, SUCLG2, RRBP1, MDH2, PLK4, NUCB1, MYD88, EDNRB, PSTPIP1, CASP1, ACE, FUS, LIAS, VTN, CCNF, RNASE2, NOD2, IL13,
CD46, CCL2, TLR9, CD274, CLEC7A, IL18, FOSB, FGF7, CTLA4, KRT5, ELN, PCNA, PTPRC, JAK1, PXDN, NLRP3, GPT2, TP53, FBXO3, CLTC, PPP3CA, PXDNL, SERPINC1, DPP4, PRG2,
CXCL10, HPR, ETV6, TNFRSF8, LGALS3, FGF16, RANBP2, IFNB1, ITGAM, NCAM1, SERPINH1, THRAP3, EXOC1, FGF18, CD1A, FGF17, CFP, CD1B, FGF22, FGF6, VWF, CCN2, FGF3, FGF20, FUT2,
FGF9, ANO1, STAT3, PTH, FGF5, NOS3, CD1E, FGF8, FGF4, IFNA4, FGF10, CTSG, HP, FGF2, TFCP2, CCL5, LPIN2, HTRA1, THBD, NFKB1, CD1C, ATIC, HAMP, IL3, RAMP1,
CR1, ICAM1, COL1A2, SCN10A, C4A, TIMP1, SIGLEC8, C4B, SSX2, NF1, IL33, BRAF, MVK, EGF, SDC1, CD1D, PDCD1, CALCOCO2, DEFB103A, RAI1, ROS1, A2M, BMP2, GAP43, EXOSC10,
RNASE3, CSF1, TLR5, PDGFB, SERPINF2, TRPA1, EPHA4, AIF1L, TLR3, CCL11, SEC11C, DMBT1, CD248, JAK2, PRG4, ITGB2, TFE3, CD163, VCPIP1, LAMP1, SLC5A1, KRT7, ANKRD54, ADCY10, RPAIN,
CD80, GUCY2D, CD28, MMP1, CR2, IFNA2, IL1RN, JUN, ESR1, IL1R1, FCGR3A, EPO, PADI2, CXCL9, NGF, POM121, CCNB3, FCGR3B, SEC11A, LGALS8, SERPING1, GFAP, TPI1, FOS, NPPB,
CARD14, PLAG1, CD59, IFNA17, CD19, IFNA16, IFNA7, IFNA14, IFNA6, IFNA8, IFNA10, IFNA21, IFNA5, IFNA13, EPHX2, COL6A3, TRIM21, AKT1, SERPINF1, GAPDH, MMP9, IL22, IGF1, NLRC4, SSX1,
CD44, C5AR1, ACR, CCR3, ZNRD2, ACVR1, GCG, NTRK1, TNFSF13B, SELE, CCL3, NR3C2, PRPH2, EPX, NF2, ACTB, MSRA, PF4, STX1A, SAA2, HMGB1, CALCRL, CD2
